Organism: Mus musculus
Source: Gene Ontology annotations
Aspect: molecular function
Evidence codes: IDA direct assay; IEA electronic annotation; ISO sequence orthology; ISS sequence or structural similarity

Genes annotated directly (3):
- Dio1 (deiodinase, iodothyronine, type I): enables, IDA PMID:32718224; IEA; ISO
- Dio2 (deiodinase, iodothyronine, type II): enables, ISO
- Dio3 (deiodinase, iodothyronine type III): enables, IDA PMID:12586753; IDA (part of thyroid hormone catabolic process) PMID:20203194; IDA PMID:25002520; IEA; 2 more

GO term: thyroxine 5-deiodinase activity
Catalysis of the reaction: 3,3',5'-triiodo-L-thyronine + iodide + acceptor + H+ = L-thyroxine + acceptor-H2.
Identifier: GO:0033798
Synonyms: inner ring-deiodinating pathway
Parent terms: is a oxidoreductase activity, acting on X-H and Y-H to form an X-Y bond
